Organism: Danio rerio
Source: Gene Ontology annotations
Aspect: biological process
Evidence codes: IMP mutant phenotype

Genes annotated directly (1):
- exosc2 (exosome component 2): acts upstream of or within, IMP PMID:33333712

Further genes annotated to more specific terms (119):
- nppc (natriuretic peptide C)
- gapdh (glyceraldehyde-3-phosphate dehydrogenase)
- eno1a (enolase 1a, (alpha))
- si:ch211-140m22.7 (si:ch211-140m22.7)
- nppa (natriuretic peptide A)
- si:cabz01112025.1 (si:cabz01112025.1)
- rfk (riboflavin kinase)
- uck1 (uridine-cytidine kinase 1)
- pfkla (phosphofructokinase, liver a)
- npr1a (natriuretic peptide receptor 1a)
- gucy1a2 (guanylate cyclase 1 soluble subunit alpha 2)
- gucy1b2 (guanylate cyclase 1, soluble, beta 2)
- gmps (guanosine monophosphate synthase)
- adcy7 (adenylate cyclase 7)
- ran (RAN, member RAS oncogene family)
- adcy9a (adenylate cyclase 9a)
- nme7 (NME/NM23 family member 7)
- cad (carbamoyl-phosphate synthetase 2, aspartate transcarbamylase, and dihydroorotase)
- adss1 (adenylosuccinate synthase 1)
- pfas (phosphoribosylformylglycinamidine synthase)
- impdh1a (inosine monophosphate dehydrogenase 1a)
- pfkmb (phosphofructokinase, muscle b)
- si:dkey-261j15.2 (si:dkey-261j15.2)
- pde4bb (phosphodiesterase 4B, cAMP-specific b)
- gucy2d (guanylate cyclase 2D, retinal)
- entpd4 (ectonucleoside triphosphate diphosphohydrolase 4)
- adsl (adenylosuccinate lyase)
- npr2 (natriuretic peptide receptor 2)
- guk1a (guanylate kinase 1a)
- ctps1b (CTP synthase 1b)
- nme9 (NME/NM23 family member 9)
- adcy3b (adenylate cyclase 3b)
- ak3 (adenylate kinase 3)
- cdaa (cytidine deaminase a)
- uckl1a (uridine-cytidine kinase 1-like 1a)
- gucy2f (guanylate cyclase 2F, retinal)
- becn1 (beclin 1, autophagy related)
- si:ch211-132f19.7 (si:ch211-132f19.7)
- nme4 (NME/NM23 nucleoside diphosphate kinase 4)
- nt5c2b (5'-nucleotidase, cytosolic IIb)
- hkdc1 (hexokinase domain containing 1)
- prtfdc1a (phosphoribosyl transferase domain containing 1a)
- tpi1a (triosephosphate isomerase 1a)
- ak1 (adenylate kinase 1)
- adcy6b (adenylate cyclase 6b)
- gpia (glucose-6-phosphate isomerase a)
- aldoca (aldolase, fructose-bisphosphate C, a)
- si:dkey-219c10.4 (si:dkey-219c10.4)
- si:dkey-21c1.4 (si:dkey-21c1.4)
- nme2a (NME/NM23 nucleoside diphosphate kinase 2a)
- cmpk1 (cytidine/uridine monophosphate kinase 1)
- gucy2ca (guanylate cyclase 2Ca)
- pde9ac (phosphodiesterase 9ac)
- gucy2cb (guanylate cyclase 2Cb)
- pfkpa (phosphofructokinase, platelet a)
- atp5mf (ATP synthase membrane subunit f)
- zgc:103586 (zgc:103586)
- gpib (glucose-6-phosphate isomerase b)
- gc2 (guanylyl cyclase 2)
- ccdc18 (coiled-coil domain containing 18)
- atp6v1ab (ATPase H+ transporting V1 subunit Ab)
- aldob (aldolase, fructose-bisphosphate B)
- pfklb (phosphofructokinase, liver b)
- si:dkey-22n8.3 (si:dkey-22n8.3)
- adcy2a (adenylate cyclase 2a)
- adcy1b (adenylate cyclase 1b)
- uck2b (uridine-cytidine kinase 2b)
- pkmb (pyruvate kinase M1/2b)
- si:dkey-37g12.1 (si:dkey-37g12.1)
- pfkpb (phosphofructokinase, platelet b)
- gucy2g (guanylate cyclase 2g)
- atp5f1e (ATP synthase F1 subunit epsilon)
- upp1 (uridine phosphorylase 1)
- entpd5a (ectonucleoside triphosphate diphosphohydrolase 5a)
- nme2b.1 (NME/NM23 nucleoside diphosphate kinase 2b, tandem duplicate 1)
- ampd3a (adenosine monophosphate deaminase 3a)
- ak9 (adenylate kinase 9)
- mrpl24 (mitochondrial ribosomal protein L24)
- pde2a (phosphodiesterase 2A)
- ak2 (adenylate kinase 2)
- mt-atp8 (ATP synthase 8, mitochondrial)
- aldocb (aldolase, fructose-bisphosphate C, b)
- papss2b (3'-phosphoadenosine 5'-phosphosulfate synthase 2b)
- adcy3a (adenylate cyclase 3a)
- si:dkey-206f10.1 (si:dkey-206f10.1)
- ctps1a (CTP synthase 1a)
- insra (insulin receptor a)
- adpgk2 (ADP-dependent glucokinase 2)
- pde8b (phosphodiesterase 8B)
- eno4 (enolase 4)
- pde4a (phosphodiesterase 4A, cAMP-specific)
- pgam1b (phosphoglycerate mutase 1b)
- paics (phosphoribosylaminoimidazole carboxylase, phosphoribosylaminoimidazole succinocarboxamide synthetase)
- umps (uridine monophosphate synthetase)
- parga (poly (ADP-ribose) glycohydrolase a)
- nppb (natriuretic peptide B)
- ampd2b (adenosine monophosphate deaminase 2b)
- nme3 (NME/NM23 nucleoside diphosphate kinase 3)
- pkma (pyruvate kinase M1/2a)
- nme5 (NME/NM23 family member 5)
- atp5f1c (ATP synthase F1 subunit gamma)
- pargl (poly (ADP-ribose) glycohydrolase, like)
- adcy2b (adenylate cyclase 2b (brain))
- ampd2a (adenosine monophosphate deaminase 2a)
- adss2 (adenylosuccinate synthase 2)
- nudt18 (nudix (nucleoside diphosphate linked moiety X)-type motif 18)
- gck (glucokinase (hexokinase 4))
- impdh1b (inosine monophosphate dehydrogenase 1b)
- npr1b (natriuretic peptide receptor 1b)
- opa1 (OPA1 mitochondrial dynamin like GTPase)
- adcy6a (adenylate cyclase 6a)
- uck2a (uridine-cytidine kinase 2a)
- adss2l (adenylosuccinate synthase 2, like)
- adcy5 (adenylate cyclase 5)
- si:ch211-243j20.2 (si:ch211-243j20.2)
- tpi1b (triosephosphate isomerase 1b)
- impdh2 (inosine monophosphate dehydrogenase 2)
- uckl1b (uridine-cytidine kinase 1-like 1b)
- nme6 (NME/NM23 nucleoside diphosphate kinase 6)

GO term: ribonucleotide metabolic process
The chemical reactions and pathways involving a ribonucleotide, a compound consisting of ribonucleoside (a base linked to a ribose sugar) esterified with a phosphate group at either the 3' or 5'-hydroxyl group of the sugar.
Identifier: GO:0009259
Synonyms: ribonucleotide metabolism
Parent terms: is a nucleotide metabolic process; is a ribose phosphate metabolic process
Child terms with annotated genes: purine ribonucleotide metabolic process (101); pyrimidine ribonucleotide metabolic process (25); ribonucleotide biosynthetic process (79); ribonucleotide catabolic process (33); FMN metabolic process (1)
